Cell type: Progenitor cell, Embryonic heart
Species: Mus musculus
Database: CellMarker 2.0
Cell Ontology: CL:0011026
Papers: Dgcr8 deletion in the primitive heart uncovered novel microRNA regulating the balance of cardiac-vascular gene program. Protein & cell 2019 (PMID 30128894)
Tissue: Embryonic heart
Condition: normal

Marker genes (1):
- Nkx2–5: experiment (PMID 30128894)
